microphthalmia, isolated, with coloboma 3
Homo sapiens, GenCC gene-disease validity submissions

Identifier: MONDO:0012408

Genes (1):
- VSX2 (visual system homeobox 2): strong (autosomal recessive, Labcorp Genetics (formerly Invitae)) PMID:8630490 PMID:10932181; definitive (autosomal recessive, G2P); strong (autosomal recessive, PanelApp Australia) PMID:15257456 PMID:17661825; definitive (autosomal recessive, Natera)
